# selenium binding

Organism: Homo sapiens
Source: Gene Ontology annotations
Aspect: molecular function
Evidence codes: IBA biological aspect of ancestor; IC inferred by curator; IDA direct assay; IEA electronic annotation; ISS sequence or structural similarity; NAS non-traceable author statement; TAS traceable author statement

Binding to a selenium (Se) ion.

Genes annotated directly (9):
- DIO2 (iodothyronine deiodinase 2): enables, TAS PMID:8755651; IC PMID:9837913
- SELENOP (selenoprotein P): enables, TAS PMID:8421687; IEA
- DIO1 (iodothyronine deiodinase 1): enables, TAS PMID:1400883
- SELENOF (selenoprotein F): enables, IEA
- GPX3 (glutathione peroxidase 3): enables, IDA PMID:2491950; IDA PMID:3693360; IBA
- SELENBP1 (selenium binding protein 1): enables, TAS PMID:9027582; IEA
- RPH3A (rabphilin 3A): enables, ISS
- GPX4 (glutathione peroxidase 4): enables, IEA
- SELENOT (selenoprotein T): enables, NAS PMID:10567350

Identifier: GO:0008430
Parent terms: is a small molecule binding
